Organism: Rattus norvegicus
Source: Gene Ontology annotations
Aspect: biological process
Evidence codes: IMP mutant phenotype

Genes annotated directly (1):
- Mtor (mechanistic target of rapamycin kinase): involved in, IMP PMID:22383759

GO term: positive regulation of granulosa cell proliferation
Any process that activates or increases the frequency, rate or extent of granulosa cell proliferation.
Identifier: GO:1904197
Synonyms: up regulation of granulosa cell proliferation; up-regulation of granulosa cell proliferation; upregulation of granulosa cell proliferation
Parent terms: is a positive regulation of epithelial cell proliferation; is a regulation of granulosa cell proliferation
Regulates: positively regulates granulosa cell proliferation
